GO term: purine ribonucleoside salvage
Species: Mus musculus
Database: Gene Ontology annotations
Description: Any process which produces a purine nucleoside from derivatives of it, without de novo synthesis.
Identifier: GO:0006166
Parent terms: is a purine-containing compound salvage; is a nucleoside salvage; is a purine ribonucleoside biosynthetic process
Aspect: biological process
Evidence codes: IBA biological aspect of ancestor; IDA direct assay; IEA electronic annotation; IGI genetic interaction; IMP mutant phenotype; ISO sequence orthology

Genes annotated directly (4):
- Adk (adenosine kinase): acts upstream of or within, IDA PMID:14736855 | involved in, IEA
- Aprt (adenine phosphoribosyl transferase): acts upstream of or within, IGI with Hprt1 PMID:8485579; IMP PMID:8485579
- Hprt1 (hypoxanthine phosphoribosyltransferase 1): acts upstream of or within, IMP (occurs in astrocyte; occurs in cerebral cortex) PMID:10037486; IMP PMID:12944494; IGI with Aprt PMID:8485579; IMP PMID:8485579; 1 more | involved in, IEA; ISO
- Pgm2 (phosphoglucomutase 2): involved in, IBA
